# dendritic spine membrane (GO:0032591)

Organism: Homo sapiens
Source: miEAA, GO Annotations indirect mature

microRNAs (183):
hsa-miR-1206, hsa-miR-124-3p, hsa-miR-1249-5p, hsa-miR-1265, hsa-miR-127-3p, hsa-miR-1270, hsa-miR-1272, hsa-miR-1285-5p, hsa-miR-1286, hsa-miR-1287-5p, hsa-miR-129-5p, hsa-miR-1298-5p, hsa-miR-1301-5p, hsa-miR-1304-3p, hsa-miR-1323, hsa-miR-1343-5p, hsa-miR-151a-5p, hsa-miR-151b, hsa-miR-185-5p, hsa-miR-1911-3p, hsa-miR-1915-5p, hsa-miR-192-5p, hsa-miR-193a-3p, hsa-miR-193b-3p, hsa-miR-194-3p,
hsa-miR-197-3p, hsa-miR-205-5p, hsa-miR-2276-5p, hsa-miR-2278, hsa-miR-26a-1-3p, hsa-miR-26a-2-3p, hsa-miR-3135b, hsa-miR-3145-5p, hsa-miR-3150a-3p, hsa-miR-3175, hsa-miR-3183, hsa-miR-3187-3p, hsa-miR-3190-5p, hsa-miR-335-5p, hsa-miR-3605-5p, hsa-miR-3662, hsa-miR-3665, hsa-miR-3680-5p, hsa-miR-3689d, hsa-miR-369-3p, hsa-miR-374a-5p, hsa-miR-374b-5p, hsa-miR-3914, hsa-miR-3919, hsa-miR-3928-3p,
hsa-miR-3929, hsa-miR-4256, hsa-miR-4261, hsa-miR-4277, hsa-miR-4287, hsa-miR-4306, hsa-miR-4434, hsa-miR-4469, hsa-miR-4474-5p, hsa-miR-4478, hsa-miR-4491, hsa-miR-4494, hsa-miR-4496, hsa-miR-449b-3p, hsa-miR-4516, hsa-miR-4529-5p, hsa-miR-4531, hsa-miR-454-5p, hsa-miR-4644, hsa-miR-4657, hsa-miR-4683, hsa-miR-4685-3p, hsa-miR-4695-3p, hsa-miR-4708-5p, hsa-miR-4716-5p,
hsa-miR-4722-5p, hsa-miR-4723-3p, hsa-miR-4747-5p, hsa-miR-4750-3p, hsa-miR-4756-3p, hsa-miR-4764-5p, hsa-miR-4778-3p, hsa-miR-4779, hsa-miR-4786-3p, hsa-miR-4789-5p, hsa-miR-483-3p, hsa-miR-491-5p, hsa-miR-497-3p, hsa-miR-499b-5p, hsa-miR-502-5p, hsa-miR-505-5p, hsa-miR-506-5p, hsa-miR-508-5p, hsa-miR-5192, hsa-miR-5193, hsa-miR-5196-5p, hsa-miR-5197-5p, hsa-miR-539-5p, hsa-miR-548a-5p, hsa-miR-548aa,
hsa-miR-548ab, hsa-miR-548ad-5p, hsa-miR-548ae-5p, hsa-miR-548ak, hsa-miR-548am-5p, hsa-miR-548ap-3p, hsa-miR-548ap-5p, hsa-miR-548aq-5p, hsa-miR-548ar-5p, hsa-miR-548as-5p, hsa-miR-548au-5p, hsa-miR-548av-5p, hsa-miR-548ay-5p, hsa-miR-548b-5p, hsa-miR-548bb-5p, hsa-miR-548c-5p, hsa-miR-548d-5p, hsa-miR-548h-5p, hsa-miR-548i, hsa-miR-548j-5p, hsa-miR-548k, hsa-miR-548l, hsa-miR-548o-3p, hsa-miR-548o-5p, hsa-miR-548t-3p,
hsa-miR-548w, hsa-miR-548y, hsa-miR-551b-5p, hsa-miR-552-3p, hsa-miR-559, hsa-miR-5680, hsa-miR-5692b, hsa-miR-5692c, hsa-miR-5693, hsa-miR-5703, hsa-miR-584-3p, hsa-miR-6134, hsa-miR-620, hsa-miR-642a-5p, hsa-miR-6502-5p, hsa-miR-6505-5p, hsa-miR-6515-3p, hsa-miR-6516-3p, hsa-miR-653-3p, hsa-miR-6731-3p, hsa-miR-6731-5p, hsa-miR-6734-3p, hsa-miR-6741-3p, hsa-miR-6749-3p, hsa-miR-6763-5p,
hsa-miR-6769b-3p, hsa-miR-6777-5p, hsa-miR-6795-3p, hsa-miR-6797-5p, hsa-miR-6825-5p, hsa-miR-6826-3p, hsa-miR-6841-3p, hsa-miR-6847-3p, hsa-miR-6851-5p, hsa-miR-6867-3p, hsa-miR-6875-3p, hsa-miR-6883-3p, hsa-miR-6887-3p, hsa-miR-6889-5p, hsa-miR-6892-3p, hsa-miR-7106-5p, hsa-miR-7110-3p, hsa-miR-7113-3p, hsa-miR-7153-3p, hsa-miR-7156-3p, hsa-miR-764, hsa-miR-766-5p, hsa-miR-7847-3p, hsa-miR-8054, hsa-miR-8055,
hsa-miR-8084, hsa-miR-8085, hsa-miR-873-5p, hsa-miR-877-3p, hsa-miR-892c-5p, hsa-miR-92a-2-5p, hsa-miR-939-5p, hsa-miR-9500
